meiotic sister chromatid segregation (GO:0045144)
Caenorhabditis elegans, WormEnrichr library Coexpression Predicted GO Biological Process 2018

Set type: genes predicted for the term from their co-expression with genes already linked to it

Genes (122):
fcd-2, let-711, mcd-1, npp-14, mtr-4, wee-1.3, scc-3, srgp-1, rod-1, pig-1, lin-54, ani-1, mut-7, pole-1, lin-35, ulp-2, mes-4, zen-4, lex-1, ubr-5, hrde-1, athp-2, isw-1, phf-10, npp-3,
ced-9, par-4, apc-1, rict-1, npp-10, mcm-10, hat-1, kin-4, pqe-1, nasp-2, lin-13, snrp-200, hcp-1, smc-4, mre-11, npp-15, hira-1, lin-65, dcr-1, ctf-4, spr-5, nmy-2, rha-1, msh-6, dscc-1,
bmk-1, apr-1, npp-7, scc-2, emb-5, npp-5, tim-1, hcf-1, glp-1, sinh-1, par-3, gld-3, rga-3, sep-1, unc-40, cdt-2, prp-8, zyg-9, smgl-2, pola-1, npp-21, hcp-6, spt-5, hsr-9, spt-16,
zyg-12, npp-6, capg-1, npp-8, dog-1, act-2, cyk-4, rgr-1, dna-2, rcor-1, sup-17, him-1, hcp-4, mcm-7, trr-1, apc-17, unc-71, mel-28, sin-3, plk-1, top-2, ergo-1, spd-5, pold-1, met-2,
atm-1, efl-1, klp-19, aspm-1, xpo-1, imb-3, mcm-4, icp-1, lin-36, ccr-4, drsh-1, ama-1, hcp-2, orc-1, ints-1, uba-2, gon-4, pbrm-1, K12D12.5, sftb-1, arid-1, scc-1
